Organism: Homo sapiens
Source: ChEA3 tissue library, skin
Content: genes co-expressed with the factor in samples of this tissue

Co-expressed genes (300):
MED13, CTDSPL2, SP3, UBE3A, NHLRC2, RNF38, PURB, RBM12B, UBN2, MBTD1, PCF11, ZRANB2, RP11-1023L17.1, HNRNPA3, ASXL2, PGAP1, NUFIP2, WDFY3, ELK4, RFX7, RASA2, PAXBP1, YTHDC2, CENPP, SFPQ,
HOOK3, OTULIN, MIER3, ARFGEF1, PLEKHA1, MARCHF1, TAF1, PIK3CB, DDX17, DDI2, ANGEL2, BRWD3, ATF7IP, ARID1B, RNPC3, OSBPL8, BTAF1, CDK13, ATAD2B, BRAF, PANK3, GEN1, MAP3K2, CLASP2, TCERG1,
U2SURP, NCBP3, SMG1, SMAD4, MYSM1, PPP4R3B, FRYL, PKIA, WDR26, KMT2E, LEMD3, MAPK8, PUM2, SMCHD1, FAM135A, GALNT1, RABGAP1L, USP15, CCNT1, RBM12, GPBP1L1, PRP4K, KRR1, ZNF736, KCTD3,
ATXN7, TRIM33, HIPK1, RELCH, TMEM65, PPM1L, NAB1, IPMK, TET2, OGA, SMARCAD1, NCOA2, MAP3K1, ZC3H11A, MRTFB, ETV3, DYRK1A, CD2AP, FBXL4, FNBP4, KIAA1143, AFF1, CPSF6, LRIG2, MSL2,
EPC2, DDX3X, MOB1B, ZBTB33, DPP8, ITPRID2, APPL1, ZNF24, FAM76B, CHD1, DICER1, ICE2, KIF21A, RMND5A, SMNDC1, ZBTB6, AUTS2, MED14, CREBZF, MTX3, NFAT5, PM20D2, HIPK3, ZFC3H1, LUC7L2,
HEATR5B, HP1BP3, TET3, PAQR3, ALG13, PPP4R3A, GAPVD1, IL1RAP, P2RY1, AHCTF1, KAT6A, LRRC8B, LRCH1, BRWD1, ANKRD50, ZNF800, TRMT13, HNRNPK, XRN1, DOCK9, SLMAP, RBM33, TMPPE, NUP153, GRIP1,
BAZ2B, SLC35A3, NF1, STRN, AP1AR, AP1G1, PCDHB16, ZNF217, NFIB, ZNF711, REEP1, ANKRD18A, DDX18, BACH1, CDK12, ALG10B, LSM14A, ZBTB37, ZDHHC21, SLC19A2, BCL11B, ZDHHC23, RBM39, OTUD7A, PLEKHF2,
ARAP2, MATR3, DENND11, SPTBN1, PPM1B, ZC3H6, ZNF431, MPP7, MON2, TMEM106B, YTHDC1, CENPC, HNRNPR, RASAL2, CLINT1, XPO4, ZFPM2, SPOPL, HNRNPU, VPS13A, ROBO1, KRT18P31, VPS36, RALGAPB, FEM1B,
PUM1, ANKRD17, UBR3, MCM9, CREBBP, USP24, PRKAA1, SSH2, CNTNAP3B, TJP1, PIKFYVE, IREB2, ARHGEF12, RSBN1L, RMP64, SMARCA2, RBM26, ATP11B, CDKN1B, USP12, BCL2, STIM2, HACE1, SLC25A40, CUL3,
UBR5, LRBA, RALGAPA1, MBNL3, ARL5A, ZDHHC17, ZNF236, HYCC2, CSDE1, LMBRD2, UNC5CL, SELENOI, LIFR, GSK3B, NR1D2, SRSF1, TANC1, UBP1, NUCKS1, AFTPH, ZNF519, SESN3, REST, IL33, DMD,
SIAH1, ARHGAP5, SFT2D2, FBXW7, EPS15, ADAM22, P2RY14, TRA2B, AKAP11, DOCK4, LCORL, TAS2R13, DLG2, IKZF5, HOOK1, FER, MTCO2P11, ZKSCAN8, NEBL, PBRM1, JMY, MAP4K5, SOX6, GTF2A1, CX3CR1,
ZMYM2, GGTA1P, OPA1, KLHL15, TIAM1, PDIK1L, CYP4X1, ITGA9, FOXO1, SENP6, MED13L, GATM, KDM4C, CILK1, ATP11A, CLIP1, ZBTB14, CNOT6L, ARGLU1, TM9SF3, NPNT, INTS6L, LNPEP, ZNRF2, ATG2B

Transcription factor: ZNF507 (zinc finger protein 507)
